Organism: Homo sapiens
Source: Harmonizome dataset GAD Gene-Disease Associations
Set type: disease
Association: gene-disease associations curated from genetic association studies
Measurement: genetic association by data aggregation from genome-wide association and other genetic association studies

Genes (7):
- ABCC6 (ATP binding cassette subfamily C member 6)
- CAT (catalase)
- CFH (complement factor H)
- GPX1 (glutathione peroxidase 1)
- ICAM1 (intercellular adhesion molecule 1)
- SELE (selectin E)
- SOD2 (superoxide dismutase 2)

Gene list: pseudoxanthoma elasticum
An autosomal recessive disease characterized by the accumulation of deposits of calcium and other minerals in elastic fibers, which are a component of connective tissue, this can result in changes in the skin, eyes, cardiovascular system and gastrointestinal system. (Human Disease Ontology, DOID_2738)
